Cowpox virus CPXV029 protein (gene: CPXV029 CDS)
Homo sapiens, Enrichr library Virus-Host PPI P-HIPSTer 2020

Set type: human proteins that interact, or are predicted to interact, with a virus or viral protein
Resource: http://phipster.org/

Genes (16):
ARHGEF4, B2M, FN1, GRB2, HSPA8, LILRB1, SFN, SRC, STAT1, STAT3, YWHAB, YWHAE, YWHAG, YWHAH, YWHAQ, YWHAZ
